GO term: activation of blood coagulation via clotting cascade
Species: Sus scrofa
Database: Gene Ontology annotations
Description: Any process that initiates the clotting cascade of blood coagulation, a cascade of plasma enzymes that is triggered following damage to blood vessels, leading to formation of a clot.
Identifier: GO:0002543
Synonyms: activation of clotting cascade
Parent terms: is a positive regulation of blood coagulation; part of acute inflammatory response
Aspect: biological process
Evidence codes: IEA electronic annotation

Genes annotated directly (1):
- F3 (coagulation factor III, tissue factor): involved in, IEA
